microRNA set: PDCD6
Species: Homo sapiens
Database: miEAA, miRTarBase mature

microRNAs (3):
hsa-miR-183-5p, hsa-miR-18a-3p, hsa-miR-218-5p
